Phenotype: Enlarged metaphyses
Species: Homo sapiens
Database: Human Phenotype Ontology gene annotations
Description: Abnormal increase in size of one or more metaphyses.
Identifier: HP:0003051
Synonyms: Enlarged wide portion of a long bone
Parent terms: is a Abnormal metaphysis morphology

Genes with this phenotype in their diseases (8):
- RPL13 (ribosomal protein L13): spondyloepimetaphyseal dysplasia, Isidor-Toutain type (OMIM:618728)
- COL2A1 (collagen type II alpha 1 chain): Kniest dysplasia (ORPHA:485, frequent)
- TRAPPC2 (trafficking protein particle complex subunit 2): Spondyloepiphyseal dysplasia tarda (ORPHA:93284, very frequent)
- EXTL3 (exostosin like glycosyltransferase 3): Skeletal dysplasia-T-cell immunodeficiency-developmental delay syndrome (ORPHA:508533, occasional)
- B3GAT3 (beta-1,3-glucuronyltransferase 3): Larsen-like syndrome, B3GAT3 type (OMIM:245600)
- SFRP4 (secreted frizzled related protein 4): Pyle disease (ORPHA:3005, frequent)
- RNU4ATAC (RNA, U4atac small nuclear): microcephalic osteodysplastic primordial dwarfism type I (OMIM:210710)
- CHST3 (carbohydrate sulfotransferase 3): Larsen-like syndrome, B3GAT3 type (OMIM:245600)
